Cell type: Alpha cell (α cell), Pancreas
Species: Mus musculus
Database: CellMarker 2.0
Cell Ontology: CL:0000171
Papers: Loss of the imprinted, non-coding Snord116 gene cluster in the interval deleted in the Prader Willi syndrome results in murine neuronal and endocrine pancreatic developmental phenotypes. Human molecular genetics 2017 (PMID 28973544) | Ductal Ngn3-expressing progenitors contribute to adult β cell neogenesis in the pancreas. Cell stem cell 2021 (PMID 34478642)
Tissue: Pancreas
Condition: normal

Marker genes (10):
- Arx (aristaless related homeobox): experiment (PMID 34478642)
- Gcg (glucagon): experiment (PMID 34478642)
- Hhex (hematopoietically expressed homeobox): experiment (PMID 28973544)
- Ins1 (insulin I): experiment (PMID 28973544)
- Ins2 (insulin II): experiment (PMID 28973544)
- Irx2 (Iroquois homeobox 2): experiment (PMID 34478642)
- Nkx6-1 (NK6 homeobox 1): experiment (PMID 28973544)
- Pax6 (paired box 6): experiment (PMID 28973544)
- Pdx1 (pancreatic and duodenal homeobox 1): experiment (PMID 28973544)
- Sst (somatostatin): experiment (PMID 28973544)
